microRNA set: MEIS2
Species: Homo sapiens
Database: miEAA, NPInter precursor

microRNAs (2):
hsa-mir-24-1, hsa-mir-6766
